Cell type: Plasma cell, Spleen
Species: Mus musculus
Database: CellMarker 2.0
Cell Ontology: CL:0000786
Papers: Cloning and expression of murine Ig genes from single B cells. Journal of immunological methods 2009 (PMID 19716372) | Dysregulated Immunometabolism Is Associated with the Generation of Myeloid-Derived Suppressor Cells in Staphylococcusaureus Chronic Infection. Journal of innate immunity 2021 (PMID 34763332)
Tissue: Spleen
Condition: normal

Marker genes (2):
- Sdc1 (syndecan 1): reported as CD138; experiment (PMID 19716372, 34763332)
- Jchain (immunoglobulin joining chain): experiment (PMID 34763332)
